ZNFX1
Homo sapiens, miEAA, miRTarBase mature

microRNAs (61):
hsa-miR-106a-5p, hsa-miR-106b-5p, hsa-miR-1251-5p, hsa-miR-1270, hsa-miR-1299, hsa-miR-142-5p, hsa-miR-148b-5p, hsa-miR-153-3p, hsa-miR-17-5p, hsa-miR-1909-3p, hsa-miR-20a-5p, hsa-miR-20b-5p, hsa-miR-23b-3p, hsa-miR-302a-3p, hsa-miR-302b-3p, hsa-miR-302c-3p, hsa-miR-302d-3p, hsa-miR-302e, hsa-miR-3609, hsa-miR-3613-3p, hsa-miR-372-3p, hsa-miR-373-3p, hsa-miR-376c-3p, hsa-miR-4277, hsa-miR-4496,
hsa-miR-4683, hsa-miR-4782-5p, hsa-miR-4796-3p, hsa-miR-5093, hsa-miR-516b-5p, hsa-miR-519a-3p, hsa-miR-519b-3p, hsa-miR-519c-3p, hsa-miR-519d-3p, hsa-miR-520a-3p, hsa-miR-520b-3p, hsa-miR-520c-3p, hsa-miR-520d-3p, hsa-miR-520e-3p, hsa-miR-520f-3p, hsa-miR-526b-3p, hsa-miR-548ah-5p, hsa-miR-548u, hsa-miR-550b-3p, hsa-miR-5590-3p, hsa-miR-5684, hsa-miR-5689, hsa-miR-5700, hsa-miR-5706, hsa-miR-577,
hsa-miR-584-3p, hsa-miR-620, hsa-miR-6508-5p, hsa-miR-651-3p, hsa-miR-6722-3p, hsa-miR-6874-3p, hsa-miR-6881-5p, hsa-miR-7161-5p, hsa-miR-8067, hsa-miR-93-3p, hsa-miR-93-5p
